Organism: Rattus norvegicus
Source: Gene Ontology annotations
Aspect: molecular function
Evidence codes: IBA biological aspect of ancestor; IDA direct assay; IEA electronic annotation; IPI physical interaction; ISO sequence orthology; ISS sequence or structural similarity

Genes annotated directly (29):
- Ank3 (ankyrin 3): enables, IBA
- Ankrd1 (ankyrin repeat domain 1): enables, IBA; IEA; ISO
- Ankrd2 (ankyrin repeat domain 2): enables, IBA; ISO
- Cebpa (CCAAT/enhancer binding protein alpha): enables, IEA
- Cebpb (CCAAT/enhancer binding protein beta): enables, IPI with UniProtKB:P35639 (occurs in nucleus) PMID:1547942
- Csrp3 (cysteine and glycine rich protein 3): enables, IPI with UniProtKB:P10085 PMID:9234731; IPI with UniProtKB:P12979 PMID:9234731; IPI with Myf6 PMID:9234731
- Ctnnb1 (catenin beta 1): enables, ISS; ISO
- Daxx (death-domain associated protein): enables, ISS; ISO
- Ep300 (EP300 lysine acetyltransferase): enables, IPI with Sp1 PMID:10362258; ISO
- Exosc9 (exosome component 9): enables, IPI with RGD:1351290 PMID:9148967
- Foxa1 (forkhead box A1): enables, IPI with UniProtKB:P43699 PMID:17220277
- Foxa2 (forkhead box A2): enables, IPI with UniProtKB:Q05917 PMID:12642491
- Gata4 (GATA binding protein 4): enables, IPI with Hand2 PMID:11994297; IEA; ISO
- Hand2 (heart and neural crest derivatives expressed 2): enables, IPI with Gata4 PMID:11994297; IEA; ISO
- Hey2 (hes-related family bHLH transcription factor with YRPW motif 2): enables, IDA PMID:16151017; IEA; ISO
- Hspa4 (heat shock protein family A (Hsp70) member 4): enables, IPI with RGD:1551095 PMID:17473852
- Ifrd1 (interferon-related developmental regulator 1): enables, IPI with UniProtKB:Q8CFN5 PMID:15743821
- Nos1 (nitric oxide synthase 1): enables, IPI with Sox2 PMID:26607632
- Pdx1 (pancreatic and duodenal homeobox 1): enables, IPI with UniProtKB:Q60554 PMID:21108535
- Pou4f1 (POU class 4 homeobox 1): enables, IPI with Tp53 (occurs in brain) PMID:10329733; ISO
- Psmd10 (proteasome 26S subunit, non-ATPase 10): enables, IBA
- Rest (RE1-silencing transcription factor): enables, IPI with Sp3 PMID:17130167; IEA; ISO
- Smad2 (SMAD family member 2): enables, ISS; ISO
- Tnni3k (TNNI3 interacting kinase): enables, IBA
- Tox2 (TOX high mobility group box family member 2): enables, IPI with Giot1 PMID:14764631
- Tp53 (tumor protein p53): enables, IPI with UniProtKB:P20266 (occurs in brain) PMID:10329733; ISO
- Wwp2 (WW domain containing E3 ubiquitin protein ligase 2): enables, IBA; IEA; ISO
- Zfpm1 (zinc finger protein, multitype 1): enables, IEA; IBA; ISO
- Zfpm2 (zinc finger protein, multitype 2): enables, IEA; IBA; ISO

Genes annotated directly: enables, ISO (100):
Mkks, Lmo2, Ciita, Mef2c, Hnf4a, Tead3, Epas1, Spop, Ifi27, Nkx2-5, Foxc1, Bhlhe40, Tal1, Cited2, Sall1, Id4, Hey1, Hipk2, Ncor1, Keap1, Tbx18, Csnk2b, Uhrf2, Add1, Lpin1,
Hdac2, Pitx2, Tp73, Bbs4, Zbtb8a, Kdm1a, Esrrb, Ctbp1, Kdm5c, Tcf3, Bbs7, Xbp1, Cdkn2a, Tcf23, Mef2a, Sp1, Tbx5, Gata3, Myod1, Tbp, Hdac4, Dact1, Egr2, Prkdc, Arnt,
Mef2d, Gtf2i, Nfatc1, Rbx1, Atf2, Myocd, Nkx2-1, Prdm13, Taf1, Sp100, Pias2, Mtdh, Nif3l1, Bhlhe41, Ar, Gsk3b, Gtf2a2, Mlxipl, Pou5f1, Rbbp8, Id2, Mkx, Gata6, Sox2, Rbpj,
Hspb1, Mad2l2, Tcerg1, Crebbp, Mta1, Ahr, Smarca1, Jun, Kat8, Dot1l, Cd34, Neurod1, Gtf2a1, Bbs2, Ddit3, Hdac9, Ets1, Bbs5, Tp53bp1, Dnaja3, Lhx3, Hira, Hif1a, Hmgb1, Nr0b1

Genes annotated directly: enables, IEA; ISO (72):
- Tbxt (T-box transcription factor T)
- Bbs10 (Bardet-Biedl syndrome 10)
- Nfe2l2 (NFE2 like bZIP transcription factor 2)
- Ncoa2 (nuclear receptor coactivator 2)
- Hes1 (hes family bHLH transcription factor 1)
- Xpc (XPC complex subunit, DNA damage recognition and repair factor)
- Spen (spen family transcriptional repressor)
- Tbx6 (T-box transcription factor 6)
- Sp3 (Sp3 transcription factor)
- Mixl1 (Mix paired-like homeobox 1)
- Gbx2 (gastrulation brain homeobox 2)
- Hif1an (hypoxia inducible factor 1 subunit alpha inhibitor)
- Pou1f1 (POU class 1 homeobox 1)
- Spi1 (Spi-1 proto-oncogene)
- Tbx20 (T-box transcription factor 20)
- Isl1 (ISL LIM homeobox 1)
- Setd1a (SET domain containing 1A, histone lysine methyltransferase)
- Smad4 (SMAD family member 4)
- Creb1 (cAMP responsive element binding protein 1)
- Ets2 (ETS proto-oncogene 2, transcription factor)
- Ldb1 (LIM domain binding 1)
- Trib2 (tribbles pseudokinase 2)
- Bbs1 (Bardet-Biedl syndrome 1)
- Dmap1 (DNA methyltransferase 1-associated protein 1)
- Tbk1 (TANK-binding kinase 1)
- Smad3 (SMAD family member 3)
- Eomes (eomesodermin)
- Prrx1 (paired related homeobox 1)
- Gfi1b (growth factor independent 1B transcriptional repressor)
- Klf4 (KLF transcription factor 4)
- Parp1 (poly (ADP-ribose) polymerase 1)
- Hmga2 (high mobility group AT-hook 2)
- Tcf7l2 (transcription factor 7 like 2)
- Atf4 (activating transcription factor 4)
- Stat3 (signal transducer and activator of transcription 3)
- Hand1 (heart and neural crest derivatives expressed 1)
- Sox17 (SRY-box transcription factor 17)
- Sdr16c5 (short chain dehydrogenase/reductase family 16C, member 5)
- Med1 (mediator complex subunit 1)
- Stk4 (serine/threonine kinase 4)
- Hdac5 (histone deacetylase 5)
- Elk1 (ETS transcription factor ELK1)
- Dusp26 (dual specificity phosphatase 26)
- Gata1 (GATA binding protein 1)
- Mta2 (metastasis associated 1 family, member 2)
- Dhx9 (DExH-box helicase 9)
- Crkl (CRK like proto-oncogene, adaptor protein)
- Nhlh2 (nescient helix loop helix 2)
- Setd3 (SET domain containing 3, actin N3(tau)-histidine methyltransferase)
- Rb1 (RB transcriptional corepressor 1)
- Fbp1 (fructose-bisphosphatase 1)
- Chd4 (chromodomain helicase DNA binding protein 4)
- E4f1 (E4F transcription factor 1)
- Hes6 (hes family bHLH transcription factor 6)
- Ubxn7 (UBX domain protein 7)
- Fos (Fos proto-oncogene, AP-1 transcription factor subunit)
- Ppara (peroxisome proliferator activated receptor alpha)
- Srf (serum response factor)
- Gata2 (GATA binding protein 2)
- Hcls1 (hematopoietic cell specific Lyn substrate 1)
- Sting1 (stimulator of interferon response cGAMP interactor 1)
- Dnmt3a (DNA methyltransferase 3 alpha)
- Rad23b (RAD23 nucleotide excision repair protein B)
- Sin3a (SIN3 transcription regulator family member A)
- Tbx3 (T-box transcription factor 3)
- Hdac1 (histone deacetylase 1)
- Ttc8 (tetratricopeptide repeat domain 8)
- Mlx (MAX dimerization protein MLX)
- Trib1 (tribbles pseudokinase 1)
- Gsc (goosecoid homeobox)
- Ppargc1a (PPARG coactivator 1 alpha)
- Pitx1 (paired-like homeodomain 1)

Further genes annotated to more specific terms (186):
Ipo13, Crx, Kdm3a, Ywhah, Parp9, Aip, Rnf25, Trip12, Tacc2, Lrrc15, Rnf6, Tgfb1i1, Arid1a, Bcl10, Arrb1, Pramex1, Pkn1, Akap8, Arnt2, Stat5b, Snw1, Fkbp4, Prmt2, Dnaja1, Cpne1,
Wipi1, Med17, Setd6, Bmal1, Ptprt, Kdm5d, Commd8, Hspa1b, Cnot1, Nr4a3, Padi2, Strn, Asxl1, Srarp, Vdr, Lrif1, Brms1, Smarcd3, Smarca4, Rela, Mdfic, Jund, Dnaaf4, Lef1, Esr1,
Med25, Pagr1, Thrap3, Actb, Flt3, Zfp366, Nrbf2, Hmga1, Ddx5, Ppargc1b, Taf4b, Nr4a1, Nsd1, Ncor2, Trim24, Tp53bp2, Nr1h3, Slc30a9, Grm1, Ncoa6, Trerf1, Tcf21, Psma6, Pik3r1, Cry2,
Nfkbid, C1d, Foxh1, Dll1, Brd8, Tmf1, Pias3, Trim68, Foxp1, Kdm4c, Ptpn2, Ctbp2, Mapk14, Dtx3l, Prkcb, Smarce1, Nsd2, Jup, Ctdp1, Nr4a2, Fam220a, H2bc9, Nup62, Calr, Nr0b2,
Nr1h4, Dcaf1, Dcaf13, Uba3, Nfkbia, Med30, Med13, Med12, Asah1, Ccdc62, Zbtb7a, Ddx54, Hsf1, Cry1, Rxra, Rarb, Dnmt1, Med24, Rxrb, Gtf2h1, Lats1, H2bc12, Foxl2, Nr1i2, Prox1,
Lrp2, Mms19, Pcna, Nrbf2l1, Notch2, Ncoa1, Hspa1a, Rnf14, Ankrd42, Commd6, Nrip1, Per2, Anxa4, Gabarapl1, Src, Gtf2b, Apex1, Uimc1, Wbp2, Cdk5rap3, Taf10, Hdac3, Rnf4, Nr1h2, Hsd17b10,
Bcas3, Sirt1, Bud31, Taf6, Ncoa7, Taf7, LOC100363472, Actn4, Ppard, Foxp2, Commd7, Hr, Trip4, Nkx3-1, Taf4, Ncoa3, Med4, Park7, Tada3, Fus, Npm1, Ppid, Arid5a, Taf11, Pdcd11,
Lcor, Tacc1, Sumo2, Pparg, Faf1, Foxp3, Rarg, Smarcb1, Psmc3ip, Med16, Tob2

GO term: RNA polymerase II-specific DNA-binding transcription factor binding
Binding to a sequence-specific DNA binding RNA polymerase II transcription factor, any of the factors that interact selectively and non-covalently with a specific DNA sequence in order to modulate transcription.
Identifier: GO:0061629
Synonyms: RNA polymerase II sequence-specific DNA binding transcription factor binding; RNA polymerase II sequence-specific DNA-binding transcription factor binding
Parent terms: is a DNA-binding transcription factor binding
Child terms with annotated genes: nuclear receptor binding (157); aryl hydrocarbon receptor binding (9); Tat protein binding (9); NF-kappaB binding (36); NFAT protein binding (6); STAT family protein binding (12)
